# 20054351-TableS1

Organism: Homo sapiens
Source: Harmonizome dataset GeneSigDB Published Gene Signatures
Set type: PubMedID
Association: gene-PubMedID associations by PubMedID of publication reporting gene signature
Measurement: association by data aggregation

Genes (19):
- BRK1 (BRICK1 subunit of SCAR/WAVE actin nucleating complex)
- CCND2 (cyclin D2)
- ETV1 (ETS variant transcription factor 1)
- GOLM1 (golgi membrane protein 1)
- IRAK1 (interleukin 1 receptor associated kinase 1)
- JUND (JunD proto-oncogene, AP-1 transcription factor subunit)
- MYBL1 (MYB proto-oncogene like 1)
- NBEA (neurobeachin)
- NEB (nebulin)
- ORMDL2 (ORMDL sphingolipid biosynthesis regulator 2)
- PELI1 (pellino E3 ubiquitin protein ligase 1)
- PELI2 (pellino E3 ubiquitin protein ligase family member 2)
- ROBO1 (roundabout guidance receptor 1)
- SEC61G (SEC61 translocon subunit gamma)
- SLC7A5 (solute carrier family 7 member 5)
- SOCS3 (suppressor of cytokine signaling 3)
- TAGLN2 (transgelin 2)
- TOMM20 (translocase of outer mitochondrial membrane 20)
- TRAK1 (trafficking kinesin protein 1)

Study: PMID:20054351
Link: http://genesigdb.org/genesigdb/signaturedetail.jsp?signatureId=20054351-TableS1
